Gene list: PMC3141288__F3
Species: Homo sapiens
Database: Harmonizome dataset PFOCR Pathway Figure Associations 2024
Description: Roles of NFKB-mediated inflammatory pathway in cellular transformation, cancer survival, proliferation, invasion, angiogenesis and metastasis (Pathway Figure Optical Character Recognition, )
Study: PMC3141288
Link: https://pfocr.wikipathways.org/figures/PMC3141288__F3.html
Set type: pathway
Association: protein-pathway associations extracted from figures in published literature
Measurement: association by literature curation

Genes (7):
- CCND1 (cyclin D1)
- CXCR4 (C-X-C motif chemokine receptor 4)
- ICAM1 (intercellular adhesion molecule 1)
- MT-CO2 (mitochondrially encoded cytochrome c oxidase II)
- TNF (tumor necrosis factor)
- VCAM1 (vascular cell adhesion molecule 1)
- XIAP (X-linked inhibitor of apoptosis)
